Organism: Homo sapiens
Source: DISEASES (Jensen lab), experiments channel; confidence from 1 to 5

Genes annotated directly: confidence 1, TIGA (43):
LYZL1, APOH, NLRP1, CALU, PRKCA, BOC, CPNE5, SRSF3, SVIL, DEFB135, OPN1SW, ARL5A, SEC11A, PLEKHA3, MIS12, TPGS2, CHCHD4, KIAA1328, CCDC136, FLNC, PKD1, DEFB134, DEFB136, CCDC141, FDFT1,
TTN, IRF5, STAM2, CFAP44, WDR73, KCP, WSCD1, NMB, SPMIP1, CTSB, ZSCAN2, RAB44, ZNF592, CDKN1A, FHOD3, ATP6V1F, MOCOS, CACNB4

Genes annotated directly: confidence 2, TIGA (22):
- BAG3 (BAG cochaperone 3)
- C22orf15 (chromosome 22 open reading frame 15)
- CHCHD10 (coiled-coil-helix-coiled-coil-helix domain containing 10)
- CLCNKA (chloride voltage-gated channel Ka)
- CLCNKB (chloride voltage-gated channel Kb)
- DERL3 (derlin 3)
- FAM131C (family with sequence similarity 131 member C)
- HSPB7 (heat shock protein family B (small) member 7)
- INPP5F (inositol polyphosphate-5-phosphatase F)
- LSM3 (LSM3 homolog, U6 small nuclear RNA and mRNA degradation associated)
- MIF (macrophage migration inhibitory factor)
- MMP11 (matrix metallopeptidase 11)
- SLC2A11 (solute carrier family 2 member 11)
- SMARCB1 (SWI/SNF related BAF chromatin remodeling complex subunit B1)
- SPEN (spen family transcriptional repressor)
- SRARP (steroid receptor associated and regulated protein)
- TIAL1 (TIA1 cytotoxic granule associated RNA binding protein like 1)
- TMEM43 (transmembrane protein 43)
- VPREB3 (V-set pre-B cell surrogate light chain 3)
- XPC (XPC complex subunit, DNA damage recognition and repair factor)
- ZBTB17 (zinc finger and BTB domain containing 17)
- ZNF70 (zinc finger protein 70)

Term: dilated cardiomyopathy
An intrinsic cardiomyopathy that is characterized by an an enlarged heart and damage to the myocardium causing the heart to pump blood inefficiently.
Identifier: DOID:12930
Synonyms: congestive cardiomyopathies; congestive cardiomyopathy; dilated cardiomyopathies; LEFT VENTRICULAR DILATATION
Parent terms: is a intrinsic cardiomyopathy; is a Cardiomegaly
